Organism: Homo sapiens
Source: ChEA3 tissue library, cervix
Content: genes co-expressed with the factor in samples of this tissue

Co-expressed genes (300):
XPO7, RIMOC1, TNPO3, COPA, GAB1, AHCYL2, FAM117B, RAB31, COPG2, WAC, RPRD2, GABRA3, CREB3L2, BAZ1B, CTD-3088G3.4, KDELR2, TSPAN18, SCMH1, ABC13-47488600E17.1, NDRG3, ISOC1, OPN1SW, RP11-598P20.3, DYM, LIX1L,
BLMH, KLHDC10, EPB41, RP11-20I20.1, CAMK1D, TOMM20, CLYBL, EXOC4, WASH4P, GPD1L, MT-ATP8, GNB1, GATAD2B, PRKAG1, PRUNE1, TUSC3, PRTFDC1, FSTL4, PDSS2, UBE2E1, PP2D1, ELP2, EPHA6, TMTC1, EPHA7,
TCF12, AC008914.1, PITPNC1, MOCOS, KLF9, ATPAF1, CTD-2207O23.12, VPS45, CUX1, DHFRP1, RNF212, P4HA3, WDR72, GOLPH3L, FKBP9, RP11-157J24.1, RTN4IP1, ACO1, LVRN, PI4KB, CCDC6, AP000687.1, OCRL, RP11-427P5.3, RP11-62J1.3,
BAGE5, INSRR, PIGCP1, SCML2P1, AL596220.1, SUCLG2, MT-ND5, PCDHB12, ME1, LCMT1, PCDHB8, RP11-46A10.6, ZNF29P, VAMP7, IPO7, DNM1, SMARCC1, AC006987.4, ST3GAL3, IKZF4, ARHGAP35, OSBPL10, FABP5P4, LARP1, XPR1,
COL25A1, DNAJC1, CLGN, FBXO10, BBS9, RP11-169D4.3, ADARB1, RP11-47I22.4, PIP5K1A, PRKCA, ART2P, IDH1, SLC39A6, SLAIN2, RP11-21I4.3, MED1, PEG10, TTC23L, RP13-685P2.7, COX7CP1, ZNF664, CTD-2138O14.1, MAP2K4P1, AC090094.1, WFDC12,
TBX20, NACAD, ABCC6P2, RP11-927P21.12, POLR3D, ARR3, AC096949.1, MRPL35P1, ATP7A, SH3D19, RP11-731C17.1, RCVRN, HPR, LTAP1, ALDH9A1, SPDYE22P, TNMD, PTP4A2, RP5-1073F15.1, COX6CP13, TCEA1P4, CTC-493P15.2, LL0XNC01-131B10.2, RP11-9M16.3, OSBP,
EPB41L2, TMEM38A, TMTC2, RANBP9, GTF2IP9, AC079741.2, KIF13A, PACS1, TEX38, RP11-726G23.12, VEZF1, DDI2, ASB13, ASB9, CSNK2A2, AC083862.6, RPL12P20, YIPF6, CTC-830E23.1, AC002400.1, PLEKHA2, ZSCAN31, PTP4A1, SPDYE21, DRP2,
RP11-266L9.6, RP11-495P10.9, RP11-49I11.3, RPL36AP48, MINDY1, RP11-548K12.12, RP11-413N13.1, MINDY4, ALPL, AKR1C7P, RP11-597M17.2, RP11-212D19.5, GABRQ, AC013410.2, CHODL, RFX5, RP11-81B10.2, HOXB9, RP11-291L19.1, KRT17P7, H1-1, DUX4, ABL1, RP11-382D8.3, PRPS1P2,
PATE2, PEX19, SERBP1P4, MYOCD, RLIMP2, AADACL3, UBQLN1, DMRTC1B, GOLGA8Q, YARS1, RP11-49I11.2, LINGO2, GABRB2, CBLN3, COX7A2P1, HIBADH, AC013399.3, AC114812.9, RP11-12A20.11, DADB-127H9.10, SCARA5, RACGAP1, ZSWIM5, DMRTC1, CTAGE14P,
RP11-296E7.1, RP11-397J20.1, COX6B1P5, TMCO2, SEPTIN14P8, VDAC1, ST8SIA3, AIG1P1, LUZP2, RP11-692M12.5, RP4-592A1.2, RP3-407E4.3, TRIM24, AC013410.1, HADH, COLEC10, NBPF2P, CHCHD4P3, ANXA9, RP4-612C19.2, SF3A3P2, CTD-2017C7.3, RP11-927P21.6, MARK3P3, AC005351.1,
TARS2, RP11-410C4.2, RP11-309L24.6, AP2B1, RP3-406A7.5, NNT, C1orf146, MIPEPP1, CYCSP11, RPS20P33, AIF1L, CFAP263, HDLBP, NUCKS1, TFCP2, SELENOV, OCLM, RP4-581O6.1, MTND4LP9, DCTN5, ZCCHC2, NIF3L1, COX6CP10, EIF3F, RP11-692E14.1,
EIF4HP1, KLHDC9, RP11-629O1.3, CAMLG, H3P26, ATP5MFP6, PBK, RP11-667M19.5, TBL1X, CCDC136, PHC1P1, CLIC6, FABP5P15, SNRPGP3, METTL9, UBE2Q1, RP11-356O22.4, YPEL5P2, RP11-478C1.8, PEX11B, RP5-903E17.2, COX5BP2, IL13RA1, RNF182, ATP5MC1P6

Transcription factor: ARNT (aryl hydrocarbon receptor nuclear translocator)
